# TCF7L2

Organism: Homo sapiens
Source: Harmonizome dataset JASPAR Predicted Human Transcription Factor Targets 2025
Set type: transcription factor
Association: target gene-transcription factor associations predicted using known transcription factor binding site motifs
Measurement: association by computational motif search

transcription factor 7-like 2 (T-cell specific, HMG-box). This gene encodes a high mobility group (HMG) box-containing transcription factor that plays a key role in the Wnt signaling pathway. The protein has been implicated in blood glucose homeostasis. Genetic variants of this gene are associated with increased risk of type 2 diabetes. Several transcript variants encoding multiple different isoforms have been found for this gene.[provided by RefSeq, Oct 2010] (NCBI Entrez Gene Database, 6934)

Genes (2500):
H4C15, H3C7, UGT2B17, IMPG2, H2BC4, SLC39A13-AS1, CDH19, OR4F17, LY75-CD302, CLEC1B, CRLF2, SHBG, SPRR2E, CCDC70, HOMER2, SERPINA9, FCRL1, JCHAIN, EDNRB, TMPRSS11A, ERICH2, GUCA1ANB-GUCA1A, PRR20E, PCDHB7, SLC38A3,
WFDC11, TOX4, CENPW, PALLD, FAM236C, PNKD, ZNF547, CTAGE8, TLR1, GBP4, COL21A1, NEBL, OR6K2, ABCB1, ADH1A, TGIF2LY, TGIF2LX, FAM209A, NAALADL2, TMLHE, PCDHB11, ADH7, OR2L13, VEGFD, CD1E,
ERAP2, FKBP14, IFNA14, C3AR1, CALCRL, TET2, NUP42, TCEAL1, CCR9, CAPZA2, OR4L1, CCDC148, MDH1B, HAO1, PCDHB10, OR7G1, AREG, GNRHR, OR5W2, SPINT4, SHOC2, AGMO, OR4D2, UGT2B10, TLR3,
CXCL9, TRPC6, SULT1C4, TRHDE, GLMN, OR11H6, FGFBP2, TEX11, HLA-DRB3, FAM81B, DCX, UPK1B, CLCA1, SMOX, KLHDC9, TSLP, PCDHB16, NXPE4, TCF7L2, SPAM1, OR51I2, IPCEF1, OR9Q2, CLDN20, LHX8,
ANTXR2, IFI44, NREP, HECTD2, CLEC1A, DNAI3, PALMD, SERPINI2, OR4C3, TFAP2D, XDH, LGALS7B, KCNMB3, IL26, SCAMP3, ATAT1, NME8, TMEM177, FRMD4A, OR4D6, PPIG, AMBRA1, ARAF, CMC4, CLDN24,
EPC1, ANTXRL, RNLS, PINX1, FAM186A, TAX1BP1, SCRN3, CIRSR, MIPEP, OR2T7, OR51B2, CYP2C9, LRRC66, TAS2R50, OR1B1, HLA-DQB2, TCP11X2, RBM33-DT, CYP2C8, AGPAT4, NEU3, TP63, PKP4, RASGRP3, ZNF85,
PLEKHA8, FCRL5, RAB2B, NFATC2, SLC48A1, MAS1L, C1QTNF9B, PCDH18, GSTK1, OR4C16, NECTIN4, RHOJ, CYP7A1, RPS28, ERBIN, UGT2A2, HOPX, DGCR6L, YY1, CAPN2, ZNF546, AMT, PGAP6, HPGDS, MAF,
DSPP, OR11G2, GOLGA8O, FRMD7, ITPR3, GSG1, CDKAL1, OR1S2, RGL4, CDK8, TAS2R13, CAPRIN2, MTF2, LRRC43, OR5AU1, GSTCD, XAGE1A, PROX1, SKOR2, FPGT-TNNI3K, ADGRF5, ACP3, CAPN6, PCDHA2, DEFB107B,
ENAM, SPNS1, PHF24, RBBP8, SLC22A9, SPATA31G1, PAGE2B, ACKR4, SMIM30, DUSP11, NOTO, ANKRD7, ARL17B, PRPS1L1, TRPC7, UBE2E3, AP4S1, BCL11B, DEFB105A, GNPDA2, OR56A5, LRRTM3, COL22A1, ZFYVE9, PARVG,
GDF3, TRPM6, POLG2, RDH16, OR3A2, OR1R1, FCRLB, PHACTR1, SERPINE3, SLAMF7, LYRM1, FBXL7, PFKFB2, SCN3A, OR4Q3, YIPF5, RASSF8, TXLNA, METAP1, GALNT3, SELENOP, TMEM52B, UQCC6, SSX2B, EYS,
SPINK1, ATXN3L, ADH1B, LILRB1, NBPF19, PM20D1, MYO1H, VWA2, OR6B1, NUP35, OR4C12, GRIA1, ELMO2, ANKRD37, PHF20L1, VPS25, PRSS58, LGALS9C, ATL1, PCDHGB3, CSTPP1, RANBP3L, LPA, DNASE2B, KLHL4,
PCDHGA2, BCL7A, GPT2, CFI, RGS21, GPR34, PCDHGB1, VCF1, MTMR9, PPIAL4E, PCDHGA11, EPHX1, LINC02762, CD70, TEX26, PVRIG, PLN, CCDC91, MIA3, PRCP, TRPS1, GFRA1, TEX47, SLC43A3, CDC73,
KCMF1, ZNF484, GDNF, S100A11, CAMK1G, SCG2, CFAP141, EPPIN, EPPIN-WFDC6, PRSS23, CRIPT, CTSS, CHMP7, CENPH, OR13A1, GABRA6, OR2J3, KCNK2, ANAPC16, SLC11A1, DDX60L, FAM110D, GBP1, LANCL3, RBBP9,
IFIT5, PMPCB, MOV10, ERBB2, PDHA2, NLRP2B, SLC7A8, FZD1, CXCR1, SLC25A31, FGF21, MS4A1, FAM47B, KRCC1, RB1CC1, MROH2B, H1-7, CD200R1L, OR52B2, DPYD, CDC42EP3, SERPINB8, SLC52A1, SLC10A5, ABCC12,
RNF148, NPNT, AGAP9, SCYL2, MAGEB18, CLEC2D, RBMS2, KYNU, OR4F29, OR4F21, OR4F16, GOLGA8R, GDPD4, TMEM209, OR8K1, UGT2B28, F9, ZNF770, NUDT4B, OTX2, EFHC2, NKTR, ANKRD1, CYP2C19, POU3F4,
GOLGA8K, MPP2, FBN2, MSRA, PCDHB14, OR2C3, SLC18A2, SNRPG, SAMD12, GKAP1, TLR6, STPG4, PCDHA6, GAGE12B, ARGFX, OR9H1, MDC1, TTC5, NOTCH2, OR5K1, PRR23D2, TIA1, PCDHA8, PHF6, ACE2,
ZNF260, SLC23A1, FOXR2, FBXO43, BCAS2, REXO2, SPTA1, SUCO, CD207, SLC25A21, COL19A1, KRTAP6-3, TMEM125, GLB1L3, OR2A1, PTMS, HSD3B2, TVP23B, PRKAR2B, ERP27, TMEM140, MKRN3, SEC24C, CCDC196, AKAP6,
DBF4B, CYP3A5, TRMU, LURAP1L, MPZ, H2AL3, ASPRV1, SAMD7, TAS2R40, CLEC4M, LDHD, TAS2R8, SHISAL2B, TBX22, CD84, RAB40A, SENP7, FIG4, ASB17, SH3RF2, DMTF1, TGFBR3, CUL1, SERPINA7, SLC35F4,
SPATA31D4, SPATA31D3, KRTAP20-2, NMUR2, PAGE2, HSD17B2, RGPD8, FAM47C, LSM2, MIER2, FOLR2, AKAP12, KCNA2, OTP, TDRD1, TNFAIP6, PCDHB4, KBTBD2, TSBP1, TMEM81, CREB3L2, AADACL4, ANKRD40CL, TEX12, PYDC2,
OR52B4, FAM162A, ALX1, METTL6, PCDHA3, LCE3C, MS4A2, IL6, OR5B17, NTM, OR5D18, EMCN, DCAF11, TMPRSS5, RNF133, SP8, PCDHA9, VBP1, IL17F, RNF146, TUBB, ASIC5, TAFA4, PTN, BCL11A,
CCT4, COMMD1, PPP1R3A, PADI1, CD163L1, SMPDL3A, PREX2, METTL25, NFILZ, CSRP1, GAR1, RALGAPA2, AICDA, CRYM, OR51I1, LILRA1, BRIP1, SPC25, ZNG1F, NEK4, ZBTB4, XRCC4, CSPP1, FASTKD2, CXCL10,
CFAP65, GLYAT, ASB14, CTSV, OR4K15, GLRX2, OR56B4, OR56A1, DEUP1, H2AC4, PIKFYVE, DIO2, PTPRU, CYP2F1, MAGEB3, MYOT, NBDY, CPNE8, PXYLP1, OR4C5, SCG5, ZSCAN20, LGALS13, OR7C1, SLC38A1,
DEFB112, SAT2, HIGD1B, OR2B3, KRTAP20-4, COQ4, CARD6, RBMY1D, GPR17, PDGFRA, RNASEL, HSD17B6, OR2T8, TDG, SLC11A2, MSX1, COL28A1, HEPN1, ARMCX1, ATP10B, PEDS1, ASCL3, SCUBE2, TRNT1, IL5RA,
DSCAM, HHLA2, ADPGK, SYNDIG1, PRIMPOL, HTR3D, IFI27, IBTK, UTS2, NBPF10, SNX19, OLFM3, OR4K14, OPRPN, OR4F15, THRSP, GHRH, LMO3, KRT26, BUB1B-PAK6, GNAT3, COL4A2, TMPRSS2, BCHE, ASPG,
SPATA7, FBXO47, WNK1, HTR2B, SLC1A4, SNX7, DKC1, JAM2, ANKRD22, IL18, FMC1-LUC7L2, COLQ, NAT8, ADAMTS12, ISY1-RAB43, ITM2C, SLC24A5, MESP2, MAB21L3, OOSP4B, ACP4, ALDOB, ZP4, CCDC186, UNC80,
EPB41L4A, ZNF705A, KANK1, ARHGEF33, B3GALT5, SLPI, TERB2, TRIM55, GOLGA6C, CETN3, ACTRT1, OR51V1, TRIQK, FAT4, STAMBPL1, ADGRA2, TARP, GPR149, TRAPPC3L, BHLHE41, OR5D16, SLC5A5, RNF212B, GSTA5, RTN4,
SMARCA5, STEAP3, TMED7-TICAM2, ZDHHC11B, TDO2, JCAD, GOLGA2, MAOB, KRTAP15-1, LMAN1, CLK4, ANO5, VAMP7, SWI5, OR8K5, ZNF322, UBE2NL, SH3PXD2A, OSTN, OR6B2, MED12, ODF1, ZNF33A, TBX21, ZNF214,
OPN1MW3, OR56A4, RAMAC, ZC3HC1, CYTH4, PGAP1, TRIM49D2, CPLX4, PCDH10, SLC22A24, GOLGA6L6, GOLGA6L1, GOLGA6L24, GOLGA6L26, OR2AG2, PFKM, RORA, HBE1, OR51B5, HBG2, OR4D10, IQCF1, CHST5, POLR1A, PSAT1,
GINM1, OR52E4, SLC9A8, HIPK1, ANKRD42-DT, GPX8, ABHD12B, WDR49, GFI1B, FUT1, OR5AS1, FYCO1, FASTKD3, TMEM67, CPA6, ZNF664, PRRG1, AHNAK, CCR7, PMCH, LCE1B, ACCS, SLC22A11, SCGB1D2, MAGOHB,
GPRASP1, OR5D13, PCDHGB2, MYT1L, NPR2, PLSCR2, MGAT4A, ANKIB1, ERGIC2, GCG, SH2D3C, USP45, ICOS, PSMA3, PMM2, TUBAL3, RABEP2, ZNF530, OR10X1, SPINK9, PPFIA4, GIN1, DAB2, RASSF9, LRRTM1,
UMODL1, HAUS5, CDK15, IL25, IFRD1, SLC25A15, SLC22A25, GPR15, PRKG1, NUGGC, TMEM273, MED31, CASP12, SLC30A4, C1QTNF3, KRTAP22-1, BLVRA, PKD1L3, IL9, OR2K2, SLC15A5, FAM90A10, FAM90A19, SPATA17, CD163,
ENOX2, RAPGEF4, FABP4, RXFP3, CEP41, NUDT15, PPIP5K2, STX7, KCNE4, HECA, GNRH1, TNFRSF19, STEAP2, TAAR1, MATN1, DEFB105B, OR13C5, OR13C2, MBNL2, CACNA1C, FUT6, MGP, FASTKD1, DCLRE1A, NHLRC2,
AFG1L, TCEAL9, ADAMTS19, ZNF567, OPRM1, KRTAP23-1, ZC3H12B, ZC4H2, LCOR, NOC3L, SAA2, IL15, PDCD4, TANK, OBI1, SYNPO2, KDM2B, OR8D1, EDC3, PRODH2, ATXN1L, PCDHB6, GP5, FLAD1, CDC5L,
CPAP, SLC7A9, TM4SF1, RFESD, OR8D2, RNF138, RPL26L1, UNC5C, KTN1, IDS, CNOT6, ZMAT4, SPPL2C, KLHL9, C1D, IL18RAP, TBX15, RAP1A, NPIPB7, A2ML1, KIF23, RPS15A, LEUTX, CXCL1, TBR1,
GNPDA1, SLC7A11, PPP2R1B, NLRP5, KBTBD4, URGCP-MRPS24, TAS2R16, TRAK2, ABHD2, HMGXB3, NSG1, KLK11, HEXIM2, SPICP3, ASB11, NFIB, CCDC178, STMN4, OR14J1, OR2A4, MAGEB1, RHAG, OTOP1, ARHGEF28, XRCC1,
TREM1, ALDH1L1, TCN1, KIAA0408, FRK, ITGB1, POLR1B, DNTT, TCP11X1, ABCC2, PCNX4, RTCB, CCDC179, TTC38, STOML3, YY2, COL5A2, CCM2L, VWDE, SNX27, ZCCHC18, GMNN, PPID, IGSF1, DEFA1B,
DEFA3, DEFA1, OR9I1, POSTN, REG1A, CENPC, SEC22B, SLC7A13, CRISP1, ZNF155, ABCA6, GPHN, WDSUB1, BICRAL, TAF13, OR10P1, LRRC8D, NUCB1, MPG, IL33, ZFP64, GRPR, POU2AF2, COL3A1, CFAP43,
CYBRD1, ECHDC1, ACOXL, PRAMEF13, OR6C65, NPAT, ATM, LIN9, POU1F1, GTF3C4, CFAP68, IGSF6, TBC1D22B, SPRR5, NXF2B, TEX50, PRRG4, PRKDC, MCM4, IFNB1, NKAPL, HSPB1, ZNF410, CCDC169, CCDC169-SOHLH2,
RBM41, OR13C3, NOTCH2NLB, FEZF1, KRTAP7-1, OR5B12, MMP13, SOCS4, ABHD5, ITFG1, OR52A1, DYNLT5, DHX16, YWHAQ, SPATA31F3, CALM1, GDAP1L1, NCSTN, COPA, SPDYE8, AGAP5, ZNF765, OR6C2, TIAM2, MTARC2,
GCNA, CRYAB, CNIH1, RPL39L, PJA1, LGALS16, ZC3H15, ATRX, IDNK, CSDE1, ZNRF4, EXO1, THAP3, ZNF577, LEO1, TUBA3E, MMP12, NTMT2, TAS2R43, PRR3, RNASE2, KCNK18, AVIL, ZNF22, SUOX,
HAPLN1, CRB1, MUC20, OR4D1, AGA, CC2D2B, REXO5, RUNX2, OXA1L, NXF3, TAS2R10, PPY, MSANTD3-TMEFF1, KIF2B, HTR1F, KIF27, BBX, FBXO2, BMP4, DGKB, TMED6, RESP18, NDUFA7, UGT2B11, OR10V1,
ZDHHC2, RSL24D1, NOL6, FBF1, PLSCR5, OOSP1, TGM5, UBALD2, TMEM144, CFAP69, POLR2A, KCNN4, OR14L1, CASP5, PLSCR4, CGAS, NEUROD1, MYOCOS, PWWP3B, ZBED8, LRIT2, TNFSF18, DMRTC1B, KRTAP20-3, RBMS3,
ZNF682, THEM4, LINC02560, LGI1, FIP1L1, OPN3, SERINC1, SERPINA3, FAM53C, CD226, CCT6B, RBM48, NME9, OR13C9, SPANXN1, ANKUB1, CHORDC1, NR3C1, CFAP221, OR6X1, FBXW12, SMR3B, ABCA1, FABP9, NDUFB6,
DUXA, NOX1, MYLK4, KRTAP19-6, DGKH, EIF5, AIFM2, OPALIN, DET1, OR6C74, PLEKHG1, CEPT1, CD9, ZNF391, ALDH1A1, TNFSF10, MYBPC1, MS4A4E, OR6C68, CIMIP1, IFNL1, SUN2, DNAL4, SNRNP48, DPP3,
COQ2, NR2F2, H2AP, CFH, RPS6KA6, CCDC83, PTPRJ, MAP9, ECRG4, GBP6, AKR1C8, OR10G7, TAAR9, IRX1, RIMBP2, GALP, OR52P1, MPHOSPH9, ZBTB38, MIX23, TGFB2, ATG13, KLRK1, AS3MT, PRR30,
LCE1D, TAB3, CSN1S1, FABP12, EVX1, FRMPD2, AMY1A, PPP1R36, OSER1, MGST2, EXO5, TRIM64B, GADD45G, TRDN, EMILIN2, PINK1, NANOS2, CISD1, MAGED2, LRRN4CL, NEK2, CAV2, PPP4R3C, TMEM202, CCL3L3,
CCL3, TMEM247, PDE1C, BCO1, TMPRSS3, LAMA2, TRIM32, ZSCAN5A, TMEM35A, MAGEA4, OR4N2, OR6Y1, KRT82, TRIM8, HID1, ANKRD13A, TAF4B, FUT8, FTSJ3, TTLL7, TRIM75, SGCB, MARCHF8, GZMA, OCLN,
NLRP9, XCL1, TAS2R20, SYTL5, PEX26, ZNF875, TRUB1, OR4N4, OR4N4C, SPINK13, DAD1, PLPPR2, EBAG9, ZNG1A, CLHC1, PCDHB8, GPR85, CDH13, THG1L, JPT1, MRPS26, ENTPD4, IL6ST, FASN, MMP8,
KRI1, UCN3, PRDX5, OR8J2, PYGO2, TRAF7, GPATCH11, FMO4, MLANA, LRRC2, SLC26A3, PSMA4, PARP1, MYH8, HGD, ENPEP, CRNN, CADPS2, SPG11, ZNF514, UBE4A, MNS1, OR10A6, CLNS1A, HSD17B1,
TECPR1, MUC19, TFEC, OTUD6A, ZNF562, KCNT2, IGFBP2, VSIG1, EOLA1, CTU1, OR5AN1, SLC27A4, GASK1B, GRXCR2, SLFN12, DTX3, KCTD16, TCEAL2, SAMSN1, FGF7, TMEM41A, HAVCR2, ITK, AKR1C4, CNGA2,
MMADHC, TLR4, MLPH, SLC39A8, PLIN3, COL10A1, OR8G1, OR12D1, BPIFA1, ARMCX3, LCE3A, CFHR4, MYPN, ZCCHC2, PRCC, SPAG16, FGGY, CYBB, HSD17B11, KHNYN, COMMD3, FBXL4, OR7D2, PMP2, TCEAL6,
MOSMO, NAA35, PSTPIP1, OR1L8, ABHD17B, ZNF90, NR4A3, FUNDC2, GFRA2, FLRT2, MTPAP, PXDNL, USP6, PCP4, NDUFA2, HNRNPA3, SRFBP1, RTL3, PCDHGA12, ABCA8, LCA5, RND3, GSTA3, SLC25A44, PRPF18,
APLP2, TRUB2, SACK1A, NEUROD4, MYO16, AGR3, ABCB11, STAP1, POF1B, CLDN23, POC1A, TACR2, DAPL1, DUSP18, PDE8B, SRRM5, OR4P4, FNDC7, ASAH2, IL2, TLR8, CALD1, MREG, NT5C3A, GABRA3,
CLDN25, SEMG1, COG4, ZNF680, FAM240B, OR2G3, SPHK1, CPO, NT5E, PLCG1, TMEM139, USP26, EMSY, PDK3, PPAN-P2RY11, UPF3A, ELAVL2, PRKG2, DEFB4B, NECTIN3, LRRC1, IMPG1, KCTD4, MOGAT2, FTL,
CHRNA1, SBSPON, FABP7, PTCRA, TG, PLGLB1, IFI16, DEFB107A, DPEP1, MYH1, ANK2, SLC39A10, TEKTL1, GRM3, DNAJC18, ADHFE1, VN1R1, BCL6, CPHXL2, GJA5, CABCOCO1, ODR4, RAB19, TECRL, ENTPD1,
GTF2F2, OR2D3, OSBPL8, SP2, PALB2, PCDHB15, ABHD16A, SCN4B, FAM228A, OSGIN2, OR9G9, ADAMTS6, GCLC, IREB2, LGALS14, OR2J1, FOXG1, CLDN2, GTF2E2, CALN1, PATJ, CPB1, NTS, RBMXL3, ZNF674,
TSSK4, LYPD4, TYW1B, GLYCTK, OR7A5, PMEL, TYRO3, COPS3, SLC5A4, ZDHHC19, COL9A1, ERVV-1, CD36, KRTAP5-3, OR8H2, OR14A16, KDM4E, BDH1, MS4A12, KLRF1, SLC22A1, PM20D2, LAIR1, SPIRE2, DEFB114,
LARS1, PAPPA, SLC44A5, SERPINB6, DEFB110, GPSM2, IFTAP, ERC2, LORICRIN, LANCL1, ZNF14, KRT40, DNAJC24, DCDC1, SESN1, CEP57L1, MTX3, RBMY1F, RBMY1E, THBS4, OR2G6, PDE2A, KDM1A, TEX46, TPSB2,
FIBIN, OR2A12, ABCA10, BEST3, SERF1A, SERF1B, NANOS1, WDR41, CELF2, CLTRN, CHRNB3, MICOS10, KCTD14, AKAP4, FBXL15, SLC6A13, MAGEA2B, OR2A25, ASB2, LALBA, LCE3B, TAS2R30, HDHD5, CNTD1, COA3,
GUCY2F, OR1A2, TNMD, SREK1IP1, TBC1D19, CAPN7, TGDS, TUBA8, CALU, GPR107, KCNRG, PDE6C, KRTAP29-1, PBDC1, TOMM40, LACRT, TMEM94, RPE, GPR83, EVX2, ELMOD1, KRTAP12-3, MICU1, CPNE1, ADAT2,
VNN1, SORBS2, SPDYE2B, SPDYE1, SPDYE2, RLIG1, EIF3F, HEXA, STON1, ZNF221, SLAIN2, TVP23C-CDRT4, OR2I1, ITGA7, BLOC1S1, UGT1A3, PAPLN, BMPR1B, RAB33B, RNASE11, ZBED5, GOLGA6D, GOLGA6B, STIL, CSTA,
PITRM1, TBCA, MS4A13, SLC35G4, FAM153A, PPIAL4D, PPIAL4G, OR12D3, IGFN1, TOMM5, EPYC, PIPOX, OR10C1, VNN2, ZNF737, ERI1, NME7, BLZF1, TAS2R19, ARF1, PMF1-BGLAP, ACOT1, CCL11, STC1, ZBED1,
DHRSX, ACAP1, FAM3C, UXT, PCDHA7, DNAJB5, ARL6IP1, OR9A2, GOLGA6L2, PYROXD1, SMIM33, CHGA, GLOD4, MRM3, RASAL2, CLEC2A, GOLGA6L7, SLC25A2, TEX264, IL17RD, CBLL1, CCDC47, LIPM, YPEL1, SCGB1D1,
OTUD6B, NLRP14, BCR, TOR3A, SYTL2, PTCD3, KLRC2, GRAMD2B, FATE1, ZNF585A, ILDR1, WDR72, PHF5A, SART3, PEX5, ERMP1, TNR, GRWD1, TMEM45A, PARP8, EFCAB13, RNF139, SRARP, IGFL1, RBM46,
CNFN, TMEM123, MYH10, BUD13, RNF31, MYO1A, RBPJ, RERE, RAB40AL, MALL, UNC45A, CCL13, SEMA6D, PCGF5, RNF20, IL36R, ZDHHC9, ATP13A4, IDO1, KLK14, OR14C36, CLEC3A, CACHD1, OR2T27, SNX9,
SCP2D1, GABRB3, LRP12, AMPD1, TAS2R39, RPL35A, DACH1, COX7A2L, CALB1, CACNA1D, MGA, SBDS, IFNA7, NOX3, BIRC3, TMPRSS11B, RNF43, OR56B1, FMO1, ING3, PRR32, ANTXR1, SARDH, SLC35A3, MPHOSPH8,
PI3, SLA2, NXF1, PCDHB2, TEK, OR8B12, CDH11, TGFBR1, CXCL8, ANKK1, ZC3H11C, TMEM31, CFDP1, PTPN2, ERICH5, LRRC9, OR5P3, KLHDC8A, NAPEPLD, SLTM, CST8, LYZL4, DEFA5, PTRH2, OAZ2,
OR4B1, N4BP1, SUMO4, TNK2, HCCS, NCF4, SEPTIN8, POLR2K, FLACC1, AXIN2, OR11H2, MRPS5, TNNT1, ARMCX5-GPRASP2, CCDC33, PLAAT2, BRPF3, EFCAB5, HHLA1, PCDHA13, PROSER1, IFNA5, ZNF606-AS1, TINAGL1, CYP1B1,
CXXC4, RAB21, SLC5A12, RAB14, VPS35L, ZNF615, RPF2, SNAPC4, OR10J1, NR0B2, TBC1D3K, ASCL4, FOCAD, OR10A2, RGMB, LHPP, POLDIP3, ADAM30, OR4A16, DOC2A, TLX1, EDEM1, KLHL8, FBXL5, ZBED11,
PAPOLG, KCTD2, KLHL36, GOLGA8B, ANXA3, TTR, PLAC8L1, CSE1L, CCDC127, KAZN, PEX12, LTV1, DDX19A, CHST10, DPP10, FILIP1, AMBP, SP5, DCUN1D1, CCPG1, PIERCE2, F13B, C1QTNF1, NANOS3, DNAJA1,
APTX, RBBP5, SEMA4C, OR10G3, DEFB104B, SETDB2, E2F5, SSTR4, SPSB1, PIGC, NOP14, ATP5F1E, AP2B1, SC5D, CCDC185, FRMD6, LRATD1, SLC6A1, SMCP, CC2D2A, DTX4, ADM, ZNF395, PHEX, COPB2,
ANGPTL4, RGS1, TASL, BIVM-ERCC5, BIVM, POGLUT2, RBIS, PTCHD4, MCM10, TMOD3, ZNF599, SPRYD4, DCP2, F5, FZD10, SERPINB10, MRPS30, SPAG11B, CHGB, GAPT, RAB23, PTGR2, RRP15, ING5, DTYMK,
MZB1, AKR1B15, ZFP1, MSMP, FERMT2, DQX1, MAP4, DIS3L, MROH7, KDM8, UBR1, KRT34, DEPDC4, CDADC1, DTNA, SLITRK5, HSP90B1, KRTAP22-2, LEPROTL1, PDGFC, CYP2J2, ITGB1BP2, DNASE1L3, MYO1E, SLC1A1,
OR4F3, ZC3H12D, TMEM170B, ANGPTL7, PRKACB, MSH6, DCAF4L2, RGPD5, CTSK, FAM229B, TRIM49, ZPBP, DDX20, ZNF280A, RAB3D, PARP15, NR1H2, RIT2, NADK, FAM178B, OR5V1, ALG10B, LRRC74A, SCYGR1, DCAF13,
SPATA31A1, SPATA31A7, PCDHB5, SPATA31A5, SPATA31A6, RBM28, ETV1, KRTAP19-1, RECK, PACRGL, ANP32B, MAPK13, OR4K3, SLAIN1, RBBP6, PEX39, SMAP1, MPHOSPH10, MCEE, SLC22A8, FBXO38, GAST, ZNF79, OR6C75, MS4A8,
PISD, CADPS, ITGBL1, EPHA5, OPN1SW, LOC102724023, DNAJC10, FAM156B, CTTNBP2NL, MAPK7, LRRC70, LRRC4C, TAFA1, RBP4, PIGF, KRTAP4-9, LOC100996750, DDO, GARIN6, DEFB109B, OR1L4, CR2, ZNG1B, TSHZ2, ZCCHC9,
HEY1, PTTG2, DAND5, OR51A4, DCBLD1, ZNF551, HOXB4, BCAN, ZUP1, NEB, LOXL2, OTOR, RAB43, GUCY2C, GLB1L2, RBM11, SLC18B1, MINAR2, SERINC5, CD27, PRAMEF14, TAAR5, STX3, MRPL44, PURA,
SEPSECS, MED4, HNF1A, HCLS1, OR4C45, ZNF275, PFN2, RTP4, CARTPT, PPL, GGCX, RETREG2, QPCT, COX7B2, SLC2A11, FCF1, AREL1, OR8U3, LGSN, CLXN, SH3BGRL, ZBTB8A, MAP4K5, UHMK1, ABCA4,
MBD5, REP15, ENPP6, PCDHGA7, SIDT2, FAM181A, PCDHA12, DLC1, SPDYE16, NEUROD6, C1QTNF9, CWF19L2, NRXN1, POU6F2, ENPP1, OR2L3, CBX7, RGSL1, STX19, TMEM145, DDB2, MED24, UQCC3, FLCN, FXR1,
RFC3, ZNF266, CNTN5, FAM236B, ADAM7, SMIM11, TPO, SMIM3, ALPK2, SLC25A46, PPT1, WDR11, DMAP1, CTAGE15, MIS18BP1, IFT43, EQTN, SERPINB1, TM4SF4, ACACA, TADA2A, KRT6A, NOXRED1, TUBA1C, IRAK4,
BTN2A1, PYY, NAGS, GPR42, ZFYVE1, RNF4, SERPINI1, PDCD10, PKIB, OR4S2, EEPD1, CT45A10, WASF2, ALCAM, BPIFB1, CROT, HRNR, TMEM272, EXOC1, LZIC, NMNAT1, RBM34, ABCD2, SERPIND1, ARID5A,
BTNL3, SYNE3, SCN2A, LRIT1, ZNF215, MX1, WDR73, PROCR, NSD1, ZNF197, BZW2, DNAJC16, CASP9, PRDM8, TSPAN32, TRAF3IP3, VWA5A, GHRHR, GARIN1B, AP5S1, FGF23, MAPRE3, DHX38, TRIM14, QDPR,
RBAK-RBAKDN, IFNA17, SAXO4, TCOF1, CFAP61, PRR7, C1S, CFHR2, LRTM1, ATP6AP2, OR10H2, DLGAP5, RPGRIP1, CPE, LNX1, TMPRSS13, AGTR2, SPATA31C1, UTP20, PARP11, KRT35, DMAC2, IFNA16, LACC1, SESN3,
FBXL22, KRTAP10-11, KANSL1, PRPF38A, GLYATL3, RSPH14, RAB36, WAS, EEF1AKMT4-ECE2, ATP23, KIR3DL3, CCDC97, PCDHGA9, FGFR1OP2, INTS13, AMMECR1, GNG5B, NF1, ANP32A, LMBR1, SETD1A, SLC38A6, TRMT5, CCDC54, CSF3,
TBCCD1, KAT14, C1QTNF7, DCUN1D5, KRTAP9-1, PKMYT1, MRPL30, CDK16, SF3B1, WRAP53, DCLRE1B, OR10G8, PITX2, SAA2-SAA4, DAO, EIF5AL1, CLEC6A, IL20RB, ZC3H8, LAMA4, MBD3L5, DRC8, OS9, OR52E5, CENATAC,
GKN1, MYSM1, ARMC1, CBR3, CNTN2, GNE, SPDYC, OR5H14, GNL2, OR7G3, DUOX1, DKK1, SPPL2B, LSM7, CLEC4F, MOB4, DRP2, LARP7, BTNL8, UQCRC1, EPM2AIP1, RPL37, TECR, TRIM73, SLF1,
DOHH, MRPL11, PELI3, MICAL1, CFAP53, CHMP1B, NDRG3, SPAST, TBXAS1, ZNF354C, LENG1, MRGPRX4, BAAT, ART4, TRIM6-TRIM34, GPR22, CATSPERE, INTS7, LMBRD1, DTL, MRPS10, SNX12, TMC1, HAUS6, PROK2,
IFNA13, SPANXB1, RPS27A, FAM111A, CNTN4, LGALS8, PCDHA1, SYT12, XIAP, TAAR8, FCAR, KRTAP4-3, BTNL2, BTN2A2, BCS1L, CLEC4G, DPYSL5, GPR174, SLC3A2, SLC17A6, NXT2, ZCCHC10, TTI1, RPRD1B, GFI1,
VCPKMT, NXNL2, TRPC5OS, AP1AR, OR52A5, NSF, PDPK1, BSG, SPATA31E1, URAD, TBC1D3G, DUT-AS1, UQCRH, LYRM7, GABRA5, INSL5, TXLNB, KCNA10, TMSB10, BLOC1S5, STEAP1, ZNF837, MBD3L2, ZDBF2, SETDB1,
TENT5D, MC3R, TAB2, GRHL3, SLC14A2, DEFA4, KCNU1, FIBP, ELOVL3, GOLPH3L, PDCD5, ST14, LUC7L2, ZNF431, SCN7A, HIC1, CDK12, SFSWAP, HSH2D, TIRAP, ARHGAP25, BANK1, UBAP2L, GRM7, TCHH,
GNGT1, GALR3, SPAG6, LRRN1, PCDHGA6, HMOX1, CLEC18B, BCAS4, NAP1L2, CCR8, DMAC1, FSIP2, FOXN4, NUDT10, TACR1, THOC1, NPIPB6, PLET1, TRMT9B, MAP2K6, AK4, PCP4L1, WDR83OS, BMX, TLR2,
TSPAN19, LRRIQ1, PDXDC1, CD83, GZF1, RPS27, IFNA2, ARMC8, SLC16A13, ADPRHL1, URM1, CT45A8, CROCC, HSPB7, KLHL20, GSPT2, CREBRF, NCAPG, OR4D5, CFAP126, OR5M1, INSL6, PCED1B, RASSF3, ATP1A4,
VTA1, ZEB2, SLC16A7, ZNF892, RUNDC3B, ANKRD34C, PPP1R3C, PCNA, LMOD3, CLRN2, IGFLR1, MAPKBP1, FNIP1, ZNF350, LIX1L, CATSPER2, OR2G2, ARMC9, DTD1, LRIG3, DRG2, ALPK1, DBI, NARS2, FEM1C,
EFNA1, HMMR, GRAMD1B, TAAR6, LPIN3, RAB9A, MTERF2, NRG1, MRPL3, COBLL1, EGFL6, XTBD1, TMEM167A, ST8SIA5, GLIPR1L2, ZNF365, YAP1, DRC7, OR4K13, GSTA1, B2M, CT47C1, LANCL2, MYO7A, CTSC,
CNPY1, CST9, LSMEM1, EMP2, MYO9B, HAUS8, FAM184A, ASB15, OR52E2, FOXD4L1, ZBP1, OXSM, SRPX2, CCNB3, TP53BP2, CIBAR1, ARHGEF6, ADARB1, TMEM33, NCKAP1L, PIGU, TMEM205, FDCSP, VCAN, FBXW10B,
DNAJB7, BRS3, IL1RAPL1, ITGB8, ANGPT1, RSAD1, REG4, CEACAM19, ATG12, USP47, PRAF2, CTAGE9, CTAGE6, TDRD6, KCNJ16, NUMB, NUDT4, GADD45A, SNAPC1, HMGCR, OR6C3, KANSL3, FER1L5, SELENOF, GBP2,
ZNF764, OR2L8, MC4R, MRPL19, CPAMD8, CCL5, ERRFI1, KRR1, MS4A6E, MINAR1, RASL10B, CLVS1, ZMIZ2, IMMP1L, SPANXN5, SMIM9, TNKS2, RMDN1, CPNE3, BBS12, WBP4, ELOF1, EDRF1, CCL18, OR9Q1,
PPM1D, CEP164, AHRR, ASPN, ZBBX, INPP4A, LXN, CASP3, FRS2, ZYG11A, GMFB, LCE1E, ADGRV1, ARL14EPL, CD53, GIMAP1-GIMAP5, PDCD6IP, GPAA1, FUT4, PIWIL4, SPMIP3, MAP2K5-DT, FGF14, COX7C, ZNF883,
CNTNAP3B, ARHGAP44, IGFL4, ZNF780B, TMEM244, VCF2, PCDHA5, SFI1, NPS, ANKRD33, SCARA3, PUS7L, LRRC37A3, KRT6B, KRT6C, WNT8B, TMPRSS11E, PCDHGA4, MPZL2, CTBS, TRIM39, PRL, LRRIQ3, FPGT, GSN,
LIMCH1, EXOSC7, MAGEA8, PHOX2B, ALDH3A2, RPS5, MRAP, BAALC, PRSS48, SECISBP2, PPP1CC, MSANTD4, PFDN6, LIPI, TYR, KIDINS220, MINK1, TSHB, ATP13A3, SF3B5, NTPCR, CCND2, APOBEC3C, RNASE3, MS4A18

Link: https://ncbi.nlm.nih.gov/gene/6934
